mRNA levels increased WBPhenotype:0000136
Caenorhabditis elegans, WormEnrichr library RNAi Phenotypes WormBase 2018

Set type: genes associated with a phenotype

Genes (91):
aak-1, aars-2, ain-2, ant-1.1, ant-1.3, ant-1.4, atfs-1, C45E1.5, cbp-1, cids-1, cids-2, cox-5B, cpsf-1, cpsf-4, cul-4, daf-16, daf-2, ddb-1, ddl-1, ddl-2, eef-1A.1, eef-1A.2, eef-1B.1, eef-1G, eef-2,
eif-1, eif-1.A, eif-2Bdelta, eif-6, elo-2, etfa-1, fah-1, fat-2, fat-6, fat-7, frh-1, fum-1, gsk-3, hda-1, hif-1, hlh-28, hlh-29, hlh-30, hsf-1, hsp-6, hsp-60, ifg-1, ins-7, ints-6, let-363,
lin-15A, lin-35, mafr-1, mccc-1, mdh-1, mdt-15, mep-1, mes-4, mthf-1, nars-1, ncbp-1, ncbp-2, ndab-1, ned-8, nhr-64, nol-6, nrd-1, nuo-3, pas-5, pha-4, pigb-1, pmt-1, rbm-28, rpn-2, rpt-4,
sam-4, sams-1, sams-5, sbp-1, skn-1, smk-1, spg-7, tbp-1, wdr-23, xpo-1, xrn-2, Y47G6A.15, Y57G11C.1147, Y60A3A.21, Y69H2.17, zip-2
